Gene set: SCF ubiquitin ligase complex (GO:0019005)
Species: Drosophila melanogaster
Database: FlyEnrichr library GO Cellular Component 2018
Set type: genes annotated to a Gene Ontology cellular component

Genes (62):
- FBXO11 (F-box protein 11)
- CG10516 (uncharacterized protein)
- Fsn (F-box synaptic protein)
- CG12402 (uncharacterized protein)
- CG4911 (uncharacterized protein)
- FipoQ (F-box involved in polyQ pathogenesis)
- CG32221 (uncharacterized protein)
- CG14937 (uncharacterized protein)
- CG34025 (uncharacterized protein)
- ago (archipelago)
- CG13085 (uncharacterized protein)
- CG30466 (uncharacterized protein)
- Fbw5 (F-box and WD repeat domain containing 5)
- Roc1b (Regulator of cullins 1b)
- CG11658 (uncharacterized protein)
- Cks30A (Cyclin-dependent kinase subunit 30A)
- morgue (modifier of rpr and grim, ubiquitously expressed)
- Cks85A (Cyclin-dependent kinase subunit 85A)
- CG14891 (uncharacterized protein)
- dmpd (dampened)
- Cul6 (Cullin 6)
- Skp2 (S-phase kinase-associated protein 2)
- CG15412 (uncharacterized protein)
- bard (bard)
- jet (jetlag)
- CG32085 (uncharacterized protein)
- Roc1a (Regulator of cullins 1a)
- CG15056 (uncharacterized protein)
- CG9316 (uncharacterized protein)
- fsd (fates-shifted)
- CG31633 (uncharacterized protein)
- CG5961 (uncharacterized protein)
- Fbxl7 (F-box and leucine-rich repeat protein 7)
- SkpC (SKP1-related C)
- Kdm2 (Lysine demethylase 2)
- SkpB (SKP1-related B)
- SkpF (SKP1-related F)
- Cul1 (Cullin 1)
- CG13766 (uncharacterized protein)
- SkpA (SKP1-related A)
- Fbl6 (F-box and leucine-rich repeat protein 6)
- Ppa (Partner of paired)
- Roc2 (Regulator of cullins 2)
- ntc (nutcracker)
- SkpE (SKP1-related E)
- Fbxl4 (F box and leucine-rich-repeat gene 4)
- CG7707 (uncharacterized protein)
- SkpD (SKP1-related D)
- SP555 (SP555)
- CG8272 (uncharacterized protein)
- CG13088 (uncharacterized protein)
- pall (pallbearer)
- Fbxo42 (F-box protein 42)
- gus (gustavus)
- CG11044 (uncharacterized protein)
- Rca1 (Regulator of cyclin A1)
- CG7148 (uncharacterized protein)
- CG2247 (uncharacterized protein)
- slmb (supernumerary limbs)
- CG9003 (uncharacterized protein)
- CG5003 (uncharacterized protein)
- CG12520 (uncharacterized protein)
